Organism: Danio rerio
Source: Gene Ontology annotations
Aspect: cellular component
Evidence codes: IBA biological aspect of ancestor; IEA electronic annotation; ISS sequence or structural similarity

Genes annotated directly (4):
- rnf2 (ring finger protein 2): part of, ISS
- phc2a (polyhomeotic homolog 2a (Drosophila)): part of, ISS; IBA
- cbx7b (chromobox 7b): part of, IEA
- cbx2 (chromobox 2): part of, IEA

Genes annotated directly: part of, IBA (8):
pcgf5a phc2b bmi1a bmi1b phc3a phc3b pcgf1 pcgf5b

GO term: PRC1 complex
A multiprotein complex that mediates monoubiquitination of lysine residues of histone H2A (lysine-118 in Drosophila or lysine-119 in mammals). The complex is required for stable long-term maintenance of transcriptionally repressed states and is involved in chromatin remodeling.
Identifier: GO:0035102
Synonyms: Polycomb repressive complex 1
Parent terms: is a nuclear ubiquitin ligase complex; is a PcG protein complex
